Organism: Homo sapiens
Source: Harmonizome dataset HMDB Metabolites of Enzymes
Set type: metabolite
Association: protein-metabolite associations by manual literature curation
Measurement: association by literature curation

Genes (34):
- APOA1 (apolipoprotein A1)
- APOA4 (apolipoprotein A4)
- APOA5 (apolipoprotein A5)
- APOB (apolipoprotein B)
- APOC3 (apolipoprotein C3)
- APOE (apolipoprotein E)
- CD36 (CD36 molecule (CD36 blood group))
- CEL (carboxyl ester lipase)
- CES1 (carboxylesterase 1)
- CETP (cholesteryl ester transfer protein)
- CPT1A (carnitine palmitoyltransferase 1A)
- CPT1B (carnitine palmitoyltransferase 1B)
- CPT2 (carnitine palmitoyltransferase 2)
- DGAT1 (diacylglycerol O-acyltransferase 1)
- DGAT2 (diacylglycerol O-acyltransferase 2)
- LIPA (lipase A, lysosomal acid type)
- LIPC (lipase C, hepatic type)
- LIPE (lipase E, hormone sensitive type)
- LIPF (lipase F, gastric type)
- LIPG (lipase G, endothelial type)
- LPL (lipoprotein lipase)
- MGLL (monoglyceride lipase)
- MOGAT1 (monoacylglycerol O-acyltransferase 1)
- MOGAT2 (monoacylglycerol O-acyltransferase 2)
- MOGAT3 (monoacylglycerol O-acyltransferase 3)
- MTTP (microsomal triglyceride transfer protein)
- P4HB (prolyl 4-hydroxylase subunit beta)
- PLB1 (phospholipase B1)
- PNLIP (pancreatic lipase)
- PNLIPRP1 (pancreatic lipase related protein 1)
- PNLIPRP2 (pancreatic lipase related protein 2 (gene/pseudogene))
- PNPLA3 (patatin like domain 3, 1-acylglycerol-3-phosphate O-acyltransferase)
- PNPLA4 (patatin like domain 4, phospholipase and triacylglycerol lipase)
- SLC27A1 (solute carrier family 27 member 1)

Set: TG(20:2n6/16:1(9Z)/18:4(6Z,9Z,12Z,15Z))
Link: http://www.hmdb.ca/metabolites/HMDB53375
